microRNA set: negative regulation of cytoplasmic translation (GO:2000766)
Species: Homo sapiens
Database: miEAA, GO Annotations indirect mature

microRNAs (300):
hsa-miR-7-1-3p, hsa-miR-6784-5p, hsa-miR-210-3p, hsa-miR-30a-5p, hsa-miR-6787-5p, hsa-miR-3692-3p, hsa-miR-6511a-5p, hsa-miR-122b-5p, hsa-miR-302b-3p, hsa-miR-4728-5p, hsa-miR-487a-3p, hsa-miR-6757-3p, hsa-miR-3978, hsa-miR-590-3p, hsa-miR-382-3p, hsa-miR-6752-5p, hsa-miR-597-5p, hsa-miR-1908-5p, hsa-miR-548an, hsa-let-7g-5p, hsa-miR-7110-3p, hsa-miR-607, hsa-miR-548e-5p, hsa-miR-3148, hsa-miR-561-3p,
hsa-miR-4289, hsa-miR-342-5p, hsa-miR-5001-5p, hsa-miR-6780b-5p, hsa-miR-1910-3p, hsa-miR-6887-5p, hsa-miR-6868-3p, hsa-miR-550a-5p, hsa-miR-526b-3p, hsa-miR-27a-3p, hsa-miR-4282, hsa-miR-29a-3p, hsa-miR-615-3p, hsa-miR-8072, hsa-miR-27b-3p, hsa-miR-92b-3p, hsa-miR-5089-3p, hsa-miR-663a, hsa-miR-122-5p, hsa-miR-372-3p, hsa-miR-4260, hsa-miR-146b-3p, hsa-miR-6805-5p, hsa-miR-302a-3p, hsa-miR-762,
hsa-miR-5007-3p, hsa-miR-129-5p, hsa-miR-1304-5p, hsa-miR-192-5p, hsa-miR-17-5p, hsa-miR-1295b-3p, hsa-miR-16-5p, hsa-miR-377-5p, hsa-miR-103a-3p, hsa-miR-3142, hsa-miR-328-3p, hsa-miR-4731-3p, hsa-miR-148a-5p, hsa-miR-373-3p, hsa-miR-6751-5p, hsa-miR-4635, hsa-miR-4801, hsa-miR-17-3p, hsa-miR-181d-5p, hsa-miR-519d-3p, hsa-miR-573, hsa-miR-548az-5p, hsa-miR-21-5p, hsa-miR-6825-5p, hsa-miR-15b-5p,
hsa-miR-5011-5p, hsa-miR-4697-3p, hsa-miR-185-3p, hsa-miR-4689, hsa-miR-4778-3p, hsa-miR-4726-3p, hsa-miR-3173-5p, hsa-miR-760, hsa-miR-9-5p, hsa-miR-410-3p, hsa-miR-34c-5p, hsa-miR-6732-5p, hsa-miR-548t-5p, hsa-miR-3606-3p, hsa-miR-215-5p, hsa-miR-3151-5p, hsa-miR-6769a-3p, hsa-miR-6124, hsa-miR-4747-5p, hsa-miR-145-5p, hsa-miR-1224-5p, hsa-miR-106b-5p, hsa-miR-664a-3p, hsa-miR-625-5p, hsa-miR-6785-5p,
hsa-miR-3915, hsa-miR-195-5p, hsa-miR-4633-5p, hsa-miR-4643, hsa-miR-4278, hsa-miR-450a-2-3p, hsa-miR-320a-3p, hsa-miR-6740-5p, hsa-miR-4703-5p, hsa-miR-636, hsa-miR-3619-5p, hsa-miR-3169, hsa-miR-4659b-3p, hsa-miR-7976, hsa-let-7i-5p, hsa-let-7e-5p, hsa-miR-874-3p, hsa-miR-208a-3p, hsa-miR-487b-3p, hsa-miR-7156-3p, hsa-miR-6842-5p, hsa-miR-3180, hsa-miR-202-3p, hsa-miR-101-3p, hsa-let-7a-5p,
hsa-miR-4283, hsa-miR-1275, hsa-miR-4271, hsa-miR-409-3p, hsa-miR-3934-5p, hsa-miR-33a-3p, hsa-miR-98-5p, hsa-miR-4458, hsa-miR-761, hsa-miR-32-5p, hsa-miR-7-2-3p, hsa-miR-4433b-3p, hsa-miR-4716-5p, hsa-miR-6716-5p, hsa-miR-374a-5p, hsa-miR-4492, hsa-miR-190a-3p, hsa-miR-363-3p, hsa-miR-1277-5p, hsa-miR-6833-3p, hsa-miR-29c-5p, hsa-miR-30b-5p, hsa-miR-4725-3p, hsa-miR-23b-3p, hsa-miR-181c-5p,
hsa-miR-506-3p, hsa-miR-4789-3p, hsa-miR-30e-5p, hsa-miR-1301-3p, hsa-miR-3196, hsa-miR-7109-5p, hsa-miR-5572, hsa-miR-3910, hsa-miR-4533, hsa-miR-5589-3p, hsa-miR-520f-3p, hsa-miR-124-3p, hsa-miR-377-3p, hsa-let-7d-5p, hsa-miR-5196-5p, hsa-miR-922, hsa-miR-6835-5p, hsa-miR-4716-3p, hsa-miR-3163, hsa-miR-412-3p, hsa-miR-302c-3p, hsa-miR-107, hsa-miR-592, hsa-miR-4498, hsa-miR-3180-3p,
hsa-miR-4323, hsa-miR-26a-5p, hsa-miR-548c-3p, hsa-miR-4664-5p, hsa-miR-3168, hsa-miR-328-5p, hsa-miR-6777-5p, hsa-miR-4466, hsa-miR-4328, hsa-miR-208b-3p, hsa-miR-205-5p, hsa-miR-95-5p, hsa-miR-4291, hsa-miR-196a-5p, hsa-miR-193b-3p, hsa-miR-214-3p, hsa-miR-6817-3p, hsa-miR-4455, hsa-miR-3960, hsa-miR-149-3p, hsa-miR-4665-5p, hsa-miR-1255b-5p, hsa-miR-6809-3p, hsa-miR-335-5p, hsa-miR-4719,
hsa-miR-520e-3p, hsa-miR-223-3p, hsa-miR-181a-5p, hsa-miR-20a-5p, hsa-miR-3184-5p, hsa-miR-423-5p, hsa-miR-513c-3p, hsa-miR-6838-5p, hsa-miR-3616-5p, hsa-miR-30d-5p, hsa-miR-6858-5p, hsa-miR-367-3p, hsa-miR-1255a, hsa-let-7b-5p, hsa-miR-1267, hsa-miR-6889-5p, hsa-miR-7110-5p, hsa-miR-520a-3p, hsa-miR-181b-5p, hsa-miR-34a-5p, hsa-miR-520d-3p, hsa-miR-3908, hsa-miR-1264, hsa-miR-1237-3p, hsa-miR-6803-5p,
hsa-let-7c-5p, hsa-miR-6885-5p, hsa-miR-675-5p, hsa-miR-4670-3p, hsa-miR-4768-5p, hsa-miR-6883-5p, hsa-miR-34a-3p, hsa-miR-6873-3p, hsa-miR-548au-3p, hsa-miR-203a-3p, hsa-miR-424-5p, hsa-miR-466, hsa-miR-6717-5p, hsa-miR-520c-3p, hsa-miR-1291, hsa-miR-5582-5p, hsa-miR-1248, hsa-miR-513a-3p, hsa-miR-3942-5p, hsa-miR-92a-3p, hsa-miR-221-3p, hsa-miR-4768-3p, hsa-miR-3184-3p, hsa-miR-302e, hsa-miR-6074,
hsa-miR-128-3p, hsa-miR-4433a-3p, hsa-miR-3943, hsa-miR-5047, hsa-miR-574-5p, hsa-miR-4740-5p, hsa-miR-6799-3p, hsa-miR-4745-5p, hsa-miR-130b-3p, hsa-miR-4659a-3p, hsa-miR-4795-5p, hsa-miR-6857-3p, hsa-miR-8485, hsa-miR-6744-5p, hsa-miR-520b-3p, hsa-miR-374b-3p, hsa-miR-6851-3p, hsa-miR-6816-5p, hsa-miR-342-3p, hsa-miR-6795-5p, hsa-miR-3617-3p, hsa-miR-4467, hsa-miR-302d-3p, hsa-miR-449b-5p, hsa-miR-218-5p,
hsa-miR-4489, hsa-miR-20b-5p, hsa-miR-4789-5p, hsa-miR-3714, hsa-miR-1296-3p, hsa-miR-93-5p, hsa-miR-30c-5p, hsa-miR-142-3p, hsa-miR-6867-5p, hsa-miR-497-5p, hsa-miR-106a-5p, hsa-miR-449a, hsa-miR-4766-3p, hsa-miR-25-3p, hsa-miR-15a-5p, hsa-miR-1245b-5p, hsa-miR-491-3p, hsa-miR-155-5p, hsa-miR-6794-5p, hsa-miR-4481, hsa-miR-4500, hsa-miR-510-3p, hsa-let-7f-5p, hsa-miR-6775-3p, hsa-miR-186-5p
